# positive regulation of natural killer cell mediated cytotoxicity directed against tumor cell target

Organism: Xenopus tropicalis
Source: Gene Ontology annotations
Aspect: biological process
Evidence codes: IBA biological aspect of ancestor

Any process that activates or increases the frequency, rate, or extent of natural killer cell mediated cytotoxicity directed against tumor cell target.

Genes annotated directly (1):
- crtam (cytotoxic and regulatory T cell molecule): involved in, IBA

Identifier: GO:0002860
Synonyms: up regulation of natural killer cell mediated cytotoxicity directed against tumor cell target; up-regulation of natural killer cell mediated cytotoxicity directed against tumor cell target; upregulation of natural killer cell mediated cytotoxicity directed against tumor cell target
Parent terms: is a positive regulation of natural killer cell mediated immune response to tumor cell; is a regulation of natural killer cell mediated cytotoxicity directed against tumor cell target; is a positive regulation of natural killer cell mediated cytotoxicity
Regulates: positively regulates natural killer cell mediated cytotoxicity directed against tumor cell target
